Gene list: GPCRs, Class C Metabotropic glutamate, pheromone(Mus musculus)
Species: Mus musculus (genes given as human orthologs)
Database: Harmonizome dataset WikiPathways Pathways
Link: http://www.wikipathways.org/instance/WP327_r69171
Set type: pathway

Genes (15):
CASR, GABBR1, GABBR2, GPRC5A, GPRC5B, GPRC5C, GPRC5D, GRM1, GRM2, GRM3, GRM4, GRM5, GRM6, GRM7, GRM8
